# negative regulation of stem cell differentiation (GO:2000737)

Organism: Homo sapiens
Source: miEAA, GO Annotations indirect mature

microRNAs (233):
hsa-let-7a-3p, hsa-let-7b-3p, hsa-let-7b-5p, hsa-let-7c-3p, hsa-let-7c-5p, hsa-let-7f-1-3p, hsa-let-7f-2-3p, hsa-miR-1-3p, hsa-miR-101-3p, hsa-miR-106b-5p, hsa-miR-10b-5p, hsa-miR-1185-1-3p, hsa-miR-1185-2-3p, hsa-miR-1233-5p, hsa-miR-124-3p, hsa-miR-1245b-3p, hsa-miR-1270, hsa-miR-1277-3p, hsa-miR-1277-5p, hsa-miR-129-5p, hsa-miR-1305, hsa-miR-137-3p, hsa-miR-139-5p, hsa-miR-142-3p, hsa-miR-143-3p,
hsa-miR-144-3p, hsa-miR-145-3p, hsa-miR-145-5p, hsa-miR-146a-5p, hsa-miR-149-5p, hsa-miR-16-1-3p, hsa-miR-17-5p, hsa-miR-181a-5p, hsa-miR-181b-5p, hsa-miR-181c-5p, hsa-miR-181d-5p, hsa-miR-186-5p, hsa-miR-18a-5p, hsa-miR-190a-3p, hsa-miR-192-3p, hsa-miR-198, hsa-miR-199a-5p, hsa-miR-199b-5p, hsa-miR-19a-3p, hsa-miR-19b-3p, hsa-miR-200b-3p, hsa-miR-200c-3p, hsa-miR-204-5p, hsa-miR-21-5p, hsa-miR-211-5p,
hsa-miR-2113, hsa-miR-2117, hsa-miR-214-3p, hsa-miR-222-3p, hsa-miR-2355-5p, hsa-miR-23a-3p, hsa-miR-23b-3p, hsa-miR-24-3p, hsa-miR-2467-3p, hsa-miR-26a-5p, hsa-miR-26b-5p, hsa-miR-27a-3p, hsa-miR-27b-3p, hsa-miR-296-3p, hsa-miR-296-5p, hsa-miR-30a-3p, hsa-miR-30a-5p, hsa-miR-30b-5p, hsa-miR-30c-1-3p, hsa-miR-30c-2-3p, hsa-miR-30c-5p, hsa-miR-30d-3p, hsa-miR-30d-5p, hsa-miR-30e-3p, hsa-miR-30e-5p,
hsa-miR-3133, hsa-miR-3154, hsa-miR-3160-3p, hsa-miR-3163, hsa-miR-3174, hsa-miR-320e, hsa-miR-324-5p, hsa-miR-326, hsa-miR-329-5p, hsa-miR-335-3p, hsa-miR-335-5p, hsa-miR-33a-3p, hsa-miR-34a-3p, hsa-miR-34a-5p, hsa-miR-34b-3p, hsa-miR-34c-5p, hsa-miR-3611, hsa-miR-3613-3p, hsa-miR-363-3p, hsa-miR-3662, hsa-miR-3668, hsa-miR-3674, hsa-miR-3678-3p, hsa-miR-375-3p, hsa-miR-377-5p,
hsa-miR-381-5p, hsa-miR-3924, hsa-miR-3942-3p, hsa-miR-3945, hsa-miR-410-3p, hsa-miR-421, hsa-miR-4265, hsa-miR-4277, hsa-miR-4282, hsa-miR-4296, hsa-miR-4322, hsa-miR-4434, hsa-miR-4480, hsa-miR-4487, hsa-miR-449a, hsa-miR-4516, hsa-miR-4531, hsa-miR-4536-3p, hsa-miR-4648, hsa-miR-4654, hsa-miR-4663, hsa-miR-4691-5p, hsa-miR-4695-5p, hsa-miR-4698, hsa-miR-4704-3p,
hsa-miR-4717-3p, hsa-miR-4728-3p, hsa-miR-4753-3p, hsa-miR-4755-5p, hsa-miR-4761-3p, hsa-miR-4769-5p, hsa-miR-4778-5p, hsa-miR-4781-5p, hsa-miR-4789-5p, hsa-miR-4793-5p, hsa-miR-493-3p, hsa-miR-5003-3p, hsa-miR-5006-3p, hsa-miR-5007-3p, hsa-miR-5008-5p, hsa-miR-501-5p, hsa-miR-5010-3p, hsa-miR-5011-5p, hsa-miR-5088-3p, hsa-miR-5094, hsa-miR-5100, hsa-miR-515-5p, hsa-miR-516a-3p, hsa-miR-516b-3p, hsa-miR-517a-3p,
hsa-miR-517b-3p, hsa-miR-517c-3p, hsa-miR-5196-3p, hsa-miR-519d-5p, hsa-miR-519e-5p, hsa-miR-524-5p, hsa-miR-539-5p, hsa-miR-548ae-3p, hsa-miR-548aj-3p, hsa-miR-548aq-3p, hsa-miR-548av-3p, hsa-miR-548c-3p, hsa-miR-548g-3p, hsa-miR-548x-3p, hsa-miR-551b-5p, hsa-miR-552-3p, hsa-miR-558, hsa-miR-5589-3p, hsa-miR-5683, hsa-miR-5689, hsa-miR-5692a, hsa-miR-5695, hsa-miR-5703, hsa-miR-577, hsa-miR-578,
hsa-miR-582-5p, hsa-miR-584-3p, hsa-miR-597-3p, hsa-miR-607, hsa-miR-6073, hsa-miR-6086, hsa-miR-615-3p, hsa-miR-620, hsa-miR-623, hsa-miR-627-3p, hsa-miR-642a-3p, hsa-miR-642b-3p, hsa-miR-6504-3p, hsa-miR-6505-3p, hsa-miR-655-5p, hsa-miR-656-3p, hsa-miR-671-5p, hsa-miR-6730-3p, hsa-miR-6731-5p, hsa-miR-6732-3p, hsa-miR-6748-5p, hsa-miR-6749-3p, hsa-miR-6752-3p, hsa-miR-6756-3p, hsa-miR-6759-5p,
hsa-miR-6761-3p, hsa-miR-6768-5p, hsa-miR-6769a-5p, hsa-miR-6769b-5p, hsa-miR-6770-5p, hsa-miR-6778-5p, hsa-miR-6788-5p, hsa-miR-6792-3p, hsa-miR-6793-3p, hsa-miR-6796-5p, hsa-miR-6809-3p, hsa-miR-6835-3p, hsa-miR-6878-5p, hsa-miR-7-5p, hsa-miR-7113-3p, hsa-miR-7159-3p, hsa-miR-7160-5p, hsa-miR-7162-3p, hsa-miR-7162-5p, hsa-miR-765, hsa-miR-7850-5p, hsa-miR-8063, hsa-miR-8077, hsa-miR-8085, hsa-miR-888-3p,
hsa-miR-9-3p, hsa-miR-9-5p, hsa-miR-921, hsa-miR-92a-3p, hsa-miR-935, hsa-miR-942-3p, hsa-miR-98-3p, hsa-miR-98-5p
